sickle cell disease
Drosophila melanogaster, Alliance of Genome Resources disease annotations

A blood protein disease that is characterized by chronic hemolytic anemia and intermittent vaso-occlusive events that result in tissue ischemia leading to acute and chronic pain as well as organ damage that can affect any organ system, resulting from the replacement of one of the beta-globin subunits in hemoglobin with atypical hemoglobin molecules called hemoglobin S which can distort red blood cells into a sickle or crescent shape. Sickle cell disease subtypes should include a detailed genotypic description for the hemoglobin molecules (e.g., Hb S/S, Hb S/C, Hb S/β0-thalassemia).

Identifier: DOID:0081445
Synonyms: HB SS DISEASE; sickle cell diseases; sickle cell disorder; sickle cell disorders
Parent terms: is a hemoglobinopathy; is a blood protein disease
Child terms with annotated genes: sickle cell anemia (25)
Evidence codes: IEA electronic annotation

Associated genes (1):
- glob1 (globin 1): implicated via orthology, IEA based on HBB (Hsa)

Further genes annotated to more specific terms (24):
- Ae2 (Anion exchanger 2)
- alpha-Spec (alpha Spectrin)
- CG7560 (uncharacterized protein)
- Cortactin (cortactin)
- Cph (Chronophage)
- Cyp18a1 (Cytochrome P450 18a1)
- Cyp303a1 (Cytochrome P450 303a1)
- Cyp304a1 (Cytochrome P450 304a1)
- Cyp305a1 (Cytochrome P450 305a1)
- Gpxl (Glutathione peroxidase-like)
- GstT1 (Glutathione S transferase T1)
- GstT2 (Glutathione S transferase T2)
- GstT3 (Glutathione S transferase T3)
- GstT4 (Glutathione S transferase T4)
- Hex-A (Hexokinase A)
- Hex-C (Hexokinase C)
- Hex-t2 (Hexokinase testis 2)
- Hmbs (Hydroxymethylbilane synthase)
- Ho (Heme oxygenase)
- Nos (Nitric oxide synthase)
- Pbgs (Porphobilinogen synthase)
- Pu (Punch)
- Snmp1 (Sensory neuron membrane protein 1)
- Snmp2 (Sensory neuron membrane protein 2)
